# distal axon

Organism: Mus musculus
Source: miEAA, miRPathDB GO Cellular component mature

microRNAs (3):
mmu-miR-27a-5p, mmu-miR-675-3p, mmu-miR-3964
